Human papillomavirus type 16 transforming protein (gene: E7)
Homo sapiens, Enrichr library Virus-Host PPI P-HIPSTer 2020

Set type: human proteins that interact, or are predicted to interact, with a virus or viral protein
Resource: http://phipster.org/

Genes (48):
SMAD3 EZR ATM FN1 ZNF337 ESR1 GRB2 SQSTM1 GSTP1 PCBP2 CSNK2A1 SUMO1 KHSRP TP53 RBL2 DPPA5 IGF2BP3 MSN OOEP RAD23B ZNF883 PCBP1 STAT3 VARS1 IGF2BP2
ARHGEF4 ELAVL1 ITGA4 STAT1 RBL1 IGF2BP1 SUMO2 CD8A APP B2M CCNB1 VCAM1 UBD RB1 BRCA1 UBC EGFR HNRNPK TXN PFAS TRIM28 TARS1 SRC
